Organism: Sus scrofa
Source: Gene Ontology annotations
Aspect: biological process
Evidence codes: IEA electronic annotation

Genes annotated directly (1):
- WNK4 (WNK lysine deficient protein kinase 4): involved in, IEA

Further genes annotated to more specific terms (5):
- NEDD4L (NEDD4 like E3 ubiquitin protein ligase)
- NPPA (natriuretic peptide A)
- NEDD4 (NEDD4 E3 ubiquitin protein ligase)
- KCNH2 (potassium voltage-gated channel subfamily H member 2)
- KCNE5 (potassium voltage-gated channel subfamily E regulatory subunit 5)

GO term: regulation of potassium ion export across plasma membrane
Any process that modulates the frequency, rate or extent of potassium ion export across the plasma membrane.
Identifier: GO:1903764
Parent terms: is a regulation of potassium ion transmembrane transport
Regulates: regulates potassium ion export across plasma membrane
Child terms with annotated genes: negative regulation of potassium ion export across plasma membrane (4); positive regulation of potassium ion export across plasma membrane (1)
